Organism: Homo sapiens
Source: Enrichr library BioPlex 2017
Set type: proteins that physically interact with the named protein or belong to its complex
Resource: http://bioplex.hms.harvard.edu/

Genes (15):
- SYNC (syncoilin, intermediate filament protein)
- NCKIPSD (NCK interacting protein with SH3 domain)
- TMOD4 (tropomodulin 4)
- CAMK4 (calcium/calmodulin dependent protein kinase IV)
- ARHGEF6 (Rac/Cdc42 guanine nucleotide exchange factor 6)
- GIT1 (GIT ArfGAP 1)
- LPXN (leupaxin)
- MAFF (MAF bZIP transcription factor F)
- ARHGEF7 (Rho guanine nucleotide exchange factor 7)
- KLHL2 (kelch like family member 2)
- EXOC1 (exocyst complex component 1)
- ICAM1 (intercellular adhesion molecule 1)
- RABGGTB (Rab geranylgeranyltransferase subunit beta)
- FBXO28 (F-box protein 28)
- NCK2 (NCK adaptor protein 2)

Set: GIT2
